Organism: Mus musculus
Source: MSigDB 2026.2.Mm, GO biological process

Members (5):
Hltf, Hells, Mettl3, Uhrf1, Dnmt1

Set: GOBP_CHROMOSOMAL_DNA_METHYLATION_MAINTENANCE_FOLLOWING_DNA_REPLICATION
chromosomal DNA methylation maintenance following DNA replication
Exact source: GO:0141119
